Organism: Caenorhabditis elegans
Source: WormEnrichr library GO Biological Process 2018
Set type: genes annotated to a Gene Ontology biological process

Genes (10):
mec-10 mec-12 mec-14 mec-15 mec-2 mec-4 mec-5 mec-6 mec-7 mec-9

Gene set: positive regulation of detection of mechanical stimulus involved in sensory perception of touch (GO:1905789)
